Organism: Mus musculus
Source: Alliance of Genome Resources curated wild-type expression
Aspect: anatomical structure

Genes expressed here (7):
- Lgr4 (leucine-rich repeat-containing G protein-coupled receptor 4): (TS22, knock-in reporter) PMID:18487371
- Nr3c1 (nuclear receptor subfamily 3, group C, member 1): (TS22, immunohistochemistry); (TS23, immunohistochemistry)
- Lrrtm1 (leucine rich repeat transmembrane neuronal 1): (TS23, RNA in situ) PMID:21267068
- Pdgfa (platelet derived growth factor, alpha): (TS22, RNA in situ) PMID:1451656
- Shh (sonic hedgehog signaling molecule): (TS23, RNA in situ) PMID:34353359
- Osr2 (odd-skipped related 2): (TS21, RNA in situ) PMID:19389375
- Ptch1 (patched 1): (TS23, RNA in situ) PMID:34353359

Structure: lower eyelid epithelium
Identifier: EMAPA:17832
Parent terms: is a eyelid epithelium; part of lower eyelid
